HPSE2 (Homo sapiens): relations recorded in curated interaction databases

HPSE2 interacts with ADGRV1 (BioGRID) [PMID 33961781]; ANKHD1 (BioGRID) [PMID 33961781]; ANKRD17 (BioGRID) [PMID 33961781]; APLP2 (BioGRID) [PMID 33961781]; ATF2 (BIND) [PMID 15546613]; CENPB (BioGRID) [PMID 33961781]; CTNNB1 (BIND) [PMID 15592430, 15829968]; DCAF1 (BioGRID) [PMID 33961781]; DICER1 (BioGRID) [PMID 33961781]; E2F1 (BIND) [PMID 10766737, 11799067]; E2F3 (BIND) [PMID 10766737]; E2F4 (BIND) [PMID 10766737, 11799067, 15525513, 15782160]; EDEM2 (BioGRID) [PMID 33961781]; FRAS1 (BioGRID) [PMID 33961781]; H2BC9 (IntAct/BioGRID) [PMID 30021884]; HSPA5 (BioGRID) [PMID 33961781]; IFT22 (BioGRID) [PMID 33961781]; JUN (BIND) [PMID 15546613, 16007074]; KAT5 (BIND) [PMID 15829968]; KBTBD7 (BioGRID) [PMID 33961781]; MBD2 (BIND) [PMID 14633992]; MBD3 (BIND) [PMID 14633992]; METTL14 (BioGRID) [PMID 36597993]; NAF1 (BioGRID) [PMID 33961781]; NRF1 (BIND) [PMID 15525513].
HPSE2 interacts with PEX1 (BioGRID) [PMID 33961781]; PEX6 (BioGRID) [PMID 33961781]; PPP1R15B (BioGRID) [PMID 33961781]; PTEN (BioGRID) [PMID 30631154]; RBL2 (BIND) [PMID 15525513]; RNF13 (BioGRID) [PMID 33961781]; RUVBL2 (BIND) [PMID 15829968]; SERPINB13 (BIND) [PMID 15829968]; TAF1 (BIND) [PMID 15988478]; TARBP2 (BioGRID) [PMID 33961781]; TIMM10B (BioGRID) [PMID 33961781]; TP63 (BIND) [PMID 15944736]; ZNF496 (BioGRID) [PMID 33961781].